# gonadotropin-releasing hormone signaling pathway

Organism: Homo sapiens
Source: Rat Genome Database Pathway Ontology annotations
Evidence codes: IEA electronic annotation

Gonadotropin-releasing hormone signaling pathway induces the synthesis and secretion of luteinizing and follicle-stimulating hormones from the pituitary.

Genes annotated directly: IEA from KEGG (101):
- ADCY1 (adenylate cyclase 1)
- ADCY2 (adenylate cyclase 2)
- ADCY3 (adenylate cyclase 3)
- ADCY4 (adenylate cyclase 4)
- ADCY5 (adenylate cyclase 5)
- ADCY6 (adenylate cyclase 6)
- ADCY7 (adenylate cyclase 7)
- ADCY8 (adenylate cyclase 8)
- ADCY9 (adenylate cyclase 9)
- ATF4 (activating transcription factor 4)
- CACNA1C (calcium voltage-gated channel subunit alpha1 C)
- CACNA1D (calcium voltage-gated channel subunit alpha1 D)
- CACNA1F (calcium voltage-gated channel subunit alpha1 F)
- CACNA1S (calcium voltage-gated channel subunit alpha1 S)
- CALM1 (calmodulin 1)
- CALM2 (calmodulin 2)
- CALM3 (calmodulin 3)
- CALML3 (calmodulin like 3)
- CALML5 (calmodulin like 5)
- CALML6 (calmodulin like 6)
- CAMK2A (calcium/calmodulin dependent protein kinase II alpha)
- CAMK2B (calcium/calmodulin dependent protein kinase II beta)
- CAMK2D (calcium/calmodulin dependent protein kinase II delta)
- CAMK2G (calcium/calmodulin dependent protein kinase II gamma)
- CDC42 (cell division cycle 42)
- CGA (glycoprotein hormones, alpha polypeptide)
- EGFR (epidermal growth factor receptor)
- ELK1 (ETS transcription factor ELK1)
- FSHB (follicle stimulating hormone subunit beta)
- GNA11 (G protein subunit alpha 11)
- GNAQ (G protein subunit alpha q)
- GNAS (GNAS complex locus)
- GNRH1 (gonadotropin releasing hormone 1)
- GNRH2 (gonadotropin releasing hormone 2)
- GNRHR (gonadotropin releasing hormone receptor)
- GRB2 (growth factor receptor bound protein 2)
- HBEGF (heparin binding EGF like growth factor)
- HRAS (HRas proto-oncogene, GTPase)
- ITPR1 (inositol 1,4,5-trisphosphate receptor type 1)
- ITPR2 (inositol 1,4,5-trisphosphate receptor type 2)
- ITPR3 (inositol 1,4,5-trisphosphate receptor type 3)
- JMJD7-PLA2G4B (JMJD7-PLA2G4B readthrough)
- JUN (Jun proto-oncogene, AP-1 transcription factor subunit)
- KRAS (KRas proto-oncogene, GTPase)
- LHB (luteinizing hormone subunit beta)
- MAP2K1 (mitogen-activated protein kinase kinase 1)
- MAP2K2 (mitogen-activated protein kinase kinase 2)
- MAP2K3 (mitogen-activated protein kinase kinase 3)
- MAP2K4 (mitogen-activated protein kinase kinase 4)
- MAP2K6 (mitogen-activated protein kinase kinase 6)
- MAP2K7 (mitogen-activated protein kinase kinase 7)
- MAP3K1 (mitogen-activated protein kinase kinase kinase 1)
- MAP3K2 (mitogen-activated protein kinase kinase kinase 2)
- MAP3K3 (mitogen-activated protein kinase kinase kinase 3)
- MAP3K4 (mitogen-activated protein kinase kinase kinase 4)
- MAPK1 (mitogen-activated protein kinase 1)
- MAPK10 (mitogen-activated protein kinase 10)
- MAPK11 (mitogen-activated protein kinase 11)
- MAPK12 (mitogen-activated protein kinase 12)
- MAPK13 (mitogen-activated protein kinase 13)
- MAPK14 (mitogen-activated protein kinase 14)
- MAPK3 (mitogen-activated protein kinase 3)
- MAPK7 (mitogen-activated protein kinase 7)
- MAPK8 (mitogen-activated protein kinase 8)
- MAPK9 (mitogen-activated protein kinase 9)
- MMP14 (matrix metallopeptidase 14)
- MMP2 (matrix metallopeptidase 2)
- NRAS (NRAS proto-oncogene, GTPase)
- PLA2G10 (phospholipase A2 group X)
- PLA2G12A (phospholipase A2 group XIIA)
- PLA2G12B (phospholipase A2 group XIIB)
- PLA2G1B (phospholipase A2 group IB)
- PLA2G2A (phospholipase A2 group IIA)
- PLA2G2C (phospholipase A2 group IIC)
- PLA2G2D (phospholipase A2 group IID)
- PLA2G2E (phospholipase A2 group IIE)
- PLA2G2F (phospholipase A2 group IIF)
- PLA2G3 (phospholipase A2 group III)
- PLA2G4A (phospholipase A2 group IVA)
- PLA2G4B (phospholipase A2 group IVB)
- PLA2G4E (phospholipase A2 group IVE)
- PLA2G5 (phospholipase A2 group V)
- PLA2G6 (phospholipase A2 group VI)
- PLCB1 (phospholipase C beta 1)
- PLCB2 (phospholipase C beta 2)
- PLCB3 (phospholipase C beta 3)
- PLCB4 (phospholipase C beta 4)
- PLD1 (phospholipase D1)
- PLD2 (phospholipase D2)
- PRKACA (protein kinase cAMP-activated catalytic subunit alpha)
- PRKACB (protein kinase cAMP-activated catalytic subunit beta)
- PRKACG (protein kinase cAMP-activated catalytic subunit gamma)
- PRKCA (protein kinase C alpha)
- PRKCB (protein kinase C beta)
- PRKCD (protein kinase C delta)
- PRKX (protein kinase cAMP-dependent X-linked catalytic subunit)
- PTK2B (protein tyrosine kinase 2 beta)
- RAF1 (Raf-1 proto-oncogene, serine/threonine kinase)
- SOS1 (SOS Ras/Rac guanine nucleotide exchange factor 1)
- SOS2 (SOS Ras/Rho guanine nucleotide exchange factor 2)
- SRC (SRC proto-oncogene, non-receptor tyrosine kinase)

Identifier: PW:0001069
Synonyms: GnRH signaling pathway
Parent terms: is a peptide and protein hormone signaling pathway
